Organism: Homo sapiens
Source: Rat Genome Database disease ontology annotations
Evidence codes: EXP inferred from experiment; IAGP association of genotype and phenotype; IDA direct assay; IEP expression pattern; IMP mutant phenotype; ISO sequence orthology

Genes annotated directly (30):
- VEGFA (vascular endothelial growth factor A): IDA PMID:29224006
- DRD2 (dopamine receptor D2): susceptibility, IAGP PMID:19373123 | treatment, IAGP PMID:19373123
- POMC (proopiomelanocortin): IEP PMID:31940647
- ABCB1 (ATP binding cassette subfamily B member 1): IAGP PMID:24950410 | severity, IAGP PMID:27061230 | susceptibility, IAGP PMID:24086514 | treatment, IAGP PMID:17178268
- OPRD1 (opioid receptor delta 1): IAGP PMID:17622222; IAGP PMID:22795689; IAGP PMID:24533225; 1 more | susceptibility, IAGP PMID:24086514; IAGP PMID:28656735 | treatment, IAGP PMID:23612435; IAGP PMID:26233486; IAGP PMID:37531661
- C3 (complement C3): IEP PMID:23850638
- AKT1 (AKT serine/threonine kinase 1): sexual dimorphism, ISO PMID:31071414
- NPY1R (neuropeptide Y receptor Y1): IAGP PMID:32757697 | susceptibility, IAGP PMID:31689297
- ANKK1 (ankyrin repeat and kinase domain containing 1): susceptibility, IAGP PMID:19373123
- GRK6 (G protein-coupled receptor kinase 6): IEP PMID:14969742
- CYP2D6 (cytochrome P450 family 2 subfamily D member 6 (gene/pseudogene)): treatment, IMP PMID:10653207
- NTSR1 (neurotensin receptor 1): susceptibility, IAGP PMID:26384852
- PDYN (prodynorphin): IAGP PMID:22443215 | sexual dimorphism, IAGP PMID:19298317 | susceptibility, IAGP PMID:28656735
- NAV3 (neuron navigator 3): EXP from CTD PMID:18438686 | susceptibility, IAGP PMID:18438686
- NGF (nerve growth factor): IDA PMID:29224006; ISO PMID:26440527
- BMPER (BMP binding endothelial regulator): EXP from CTD PMID:18438686 | susceptibility, IAGP PMID:18438686
- OPRM1 (opioid receptor mu 1): IAGP PMID:12815747; IAGP PMID:18181266; IAGP PMID:31853823; 4 more | susceptibility, IAGP PMID:24086514 | treatment, IAGP PMID:23226066; IAGP PMID:27958381; IAGP PMID:29781244; 1 more
- GRK2 (G protein-coupled receptor kinase 2): IEP PMID:14969742
- C9 (complement C9): EXP from CTD PMID:18438686 | susceptibility, IAGP PMID:18438686
- BDNF (brain derived neurotrophic factor): IEP PMID:21890593
- ARRB2 (arrestin beta 2): IEP PMID:14969742 | treatment, IAGP PMID:20514076
- PENK (proenkephalin): EXP from CTD PMID:10321497
- AVP (arginine vasopressin): IEP PMID:23406607
- OPRK1 (opioid receptor kappa 1): IAGP PMID:17622222
- GAL (galanin and GMAP prepropeptide): susceptibility, IAGP PMID:24086514
- CES1 (carboxylesterase 1): EXP from CTD PMID:12679808
- CRP (C-reactive protein): IEP PMID:23850638
- TTC9 (tetratricopeptide repeat domain 9): EXP from CTD PMID:18438686 | susceptibility, IAGP PMID:18438686
- GALR1 (galanin receptor 1): susceptibility, IAGP PMID:32757697
- COMT (catechol-O-methyltransferase): severity, IAGP PMID:27061230 | treatment, IAGP PMID:32407152

Shown not to apply (3):
- OPRK1 : no association, IAGP PMID:28656735
- OPRM1 : no association, IAGP PMID:12960749; IAGP PMID:18181266
- PDYN : no association, IAGP PMID:22443215; IAGP PMID:28656735

Further genes annotated to more specific terms (80):
- GRIA2 (glutamate ionotropic receptor AMPA type subunit 2)
- GDNF (glial cell derived neurotrophic factor)
- GABRG2 (gamma-aminobutyric acid type A receptor subunit gamma2)
- GABRB3 (gamma-aminobutyric acid type A receptor subunit beta3)
- FADD (Fas associated via death domain)
- DRD1 (dopamine receptor D1)
- FOSB (FosB proto-oncogene, AP-1 transcription factor subunit)
- FKBP5 (FKBP prolyl isomerase 5)
- AP2M1 (adaptor related protein complex 2 subunit mu 1)
- FAS (Fas cell surface death receptor)
- ADIPOQ (adiponectin, C1Q and collagen domain containing)
- NPS (neuropeptide S)
- RGS7 (regulator of G protein signaling 7)
- TPH2 (tryptophan hydroxylase 2)
- GABBR1 (gamma-aminobutyric acid type B receptor subunit 1)
- NTRK2 (neurotrophic receptor tyrosine kinase 2)
- HCRT (hypocretin neuropeptide precursor)
- ACHE (acetylcholinesterase (Yt blood group))
- ARC (activity regulated cytoskeleton associated protein)
- HTR1B (5-hydroxytryptamine receptor 1B)
- LEP (leptin)
- OPRL1 (opioid related nociceptin receptor 1)
- NPSR1 (neuropeptide S receptor 1)
- GABRA2 (gamma-aminobutyric acid type A receptor subunit alpha2)
- DBI (diazepam binding inhibitor, acyl-CoA binding protein)
- MAPK3 (mitogen-activated protein kinase 3)
- GAD1 (glutamate decarboxylase 1)
- BCL2 (BCL2 apoptosis regulator)
- AGO2 (argonaute RISC catalytic component 2)
- RETN (resistin)
- ALDH2 (aldehyde dehydrogenase 2 family member)
- CYP2C19 (cytochrome P450 family 2 subfamily C member 19)
- NPY5R (neuropeptide Y receptor Y5)
- TH (tyrosine hydroxylase)
- RGS6 (regulator of G protein signaling 6)
- RGS11 (regulator of G protein signaling 11)
- BAX (BCL2 associated X, apoptosis regulator)
- CREB1 (cAMP responsive element binding protein 1)
- GRM2 (glutamate metabotropic receptor 2)
- PNOC (prepronociceptin)
- DRD4 (dopamine receptor D4)
- TTC12 (tetratricopeptide repeat domain 12)
- HTR3A (5-hydroxytryptamine receptor 3A)
- GRIA3 (glutamate ionotropic receptor AMPA type subunit 3)
- MMP9 (matrix metallopeptidase 9)
- ATP2B1 (ATPase plasma membrane Ca2+ transporting 1)
- GRIA1 (glutamate ionotropic receptor AMPA type subunit 1)
- NCAM1 (neural cell adhesion molecule 1)
- ABAT (4-aminobutyrate aminotransferase)
- CHRM2 (cholinergic receptor muscarinic 2)
- FOS (Fos proto-oncogene, AP-1 transcription factor subunit)
- TNF (tumor necrosis factor)
- HTR2A (5-hydroxytryptamine receptor 2A)
- IL6 (interleukin 6)
- GRIN2A (glutamate ionotropic receptor NMDA type subunit 2A)
- CRH (corticotropin releasing hormone)
- TPH1 (tryptophan hydroxylase 1)
- NR3C2 (nuclear receptor subfamily 3 group C member 2)
- ADRA1A (adrenoceptor alpha 1A)
- BCHE (butyrylcholinesterase)
- DLG4 (discs large MAGUK scaffold protein 4)
- CYP2B6 (cytochrome P450 family 2 subfamily B member 6)
- GRIN1 (glutamate ionotropic receptor NMDA type subunit 1)
- RACK1 (receptor for activated C kinase 1)
- NOS1 (nitric oxide synthase 1)
- CTNNB1 (catenin beta 1)
- GRIN2B (glutamate ionotropic receptor NMDA type subunit 2B)
- MC4R (melanocortin 4 receptor)
- DRD3 (dopamine receptor D3)
- GAD2 (glutamate decarboxylase 2)
- CRHR1 (corticotropin releasing hormone receptor 1)
- SLC6A3 (solute carrier family 6 member 3)
- GRM5 (glutamate metabotropic receptor 5)
- NR3C1 (nuclear receptor subfamily 3 group C member 1)
- CNR1 (cannabinoid receptor 1)
- MAPK1 (mitogen-activated protein kinase 1)
- CRHBP (corticotropin releasing hormone binding protein)
- KCNJ6 (potassium inwardly rectifying channel subfamily J member 6)
- ADRA2A (adrenoceptor alpha 2A)
- CARTPT (CART prepropeptide)

Disease: opiate dependence
A drug dependence that involves the continued use of opiate drugs despite despite problems related to use of the substance.
Identifier: DOID:2559
Synonyms: Disorder, Opioid-Related; Narcotic Abuse; Narcotic Abuses; Narcotic Addiction; Narcotic Dependence; ODS1
Parent terms: is a Narcotic-Related Disorders; is a drug dependence
Child terms with annotated genes: morphine dependence (46); heroin dependence (68)
